Organism: Homo sapiens
Source: ChEA3 tissue library, muscle
Content: genes co-expressed with the factor in samples of this tissue

Co-expressed genes (300):
TRIM33, NSD3, DMTF1, MYSM1, SETD5, RSF1, CPSF6, ARID2, SP1, NIPBL, NF1, RBFOX2, CCNT2, QSER1, SUPT20H, DCAF16, MLLT10, SF3B1, PUM2, ABI2, AFF4, BTAF1, ZNF292, PBRM1, POLI,
CCDC14, NR2C2, RBM5, DDX17, ZMYM2, RIMKLB, MALT1, MBTD1, SIN3A, PAPOLA, WAC, ZFYVE16, UBXN7, CILK1, SCAF11, BMPR2, MYEF2, SLC25A36, ZFC3H1, IREB2, CBL, BPTF, TCERG1, TJP1, POGZ,
DIP2B, ZC3H14, ANKRD17, VPS54, PNISR, GSK3B, NCBP3, SENP1, DICER1, SREK1, PJA2, REST, RBM26, CDK12, PRRC2C, PANK3, PHIP, NFAT5, PIAS1, NKTR, RNF38, TANC2, YLPM1, FIGN, AKAP11,
KIAA1958, BOD1L1, ARHGAP42, SRSF11, PDS5B, PPP1R12A, OGA, USP34, PLEKHA8, C2CD5, ZC3H11A, SETD2, SON, KMT2A, POU2F1, RBM12B, RUNX1T1, GOLGB1, MTX3, FGD6, PAXBP1, AQR, CPLANE1, CAND1, ZNF655,
PIK3C2A, RP11-382A20.3, RALGAPB, E2F5, ZNF12, TIA1, ZDHHC17, BRAF, PRR14L, PHF21A, ZSCAN12, CNOT1, TP53BP1, KMT2E, PBX1, SYNRG, ZNF608, UBXN2B, OGT, MON2, PTPRD, HEATR5B, ZC3H13, FAM117B, ZDBF2,
DMXL2, RBM25, BRWD3, HIVEP1, CBX5, ALMS1, HACE1, MATR3, ZKSCAN1, ZBTB34, ZNF207, NPHP3, WSB1, EP300, FAM120B, ATF2, LRCH1, CEP95, ZNF83, MIB1, BMP2K, TTC3, PLEKHA5, AFDN, WDFY3,
ZNF827, ZNF280C, PHF3, BICD1, POGK, PKN2, NSUN7, SYDE2, SERINC5, CTNND1, MYO6, ZNF521, AFF2, TDRP, RP11-573M3.3, CEP57, ZNF704, BAZ2A, ARHGAP5, FUBP1, TTC14, SUDS3, SMAD5, ZNF318, NAV2,
LATS1, KIF2A, TET2, KRAS, OTOGL, ATF7IP, TNKS, ZNF84, RFX3, RC3H2, CCDC88A, USP48, BBX, TPR, LRBA, CTTNBP2, DMXL1, ATAD2B, MPDZ, PHF6, KIDINS220, ZFR, RBM39, DHX36, EPB41L3,
DENND5B, NUFIP2, CSRNP3, WDR27, S100PBP, ADNP, CFAP44, N4BP2, RP11-33B1.1, TRIM44, AKT3, CDC73, DGKH, PIKFYVE, MPHOSPH9, RALYL, DLG2, TCF20, ARL10, KLF12, ARHGAP32, ASXL3, RAPGEF6, ZNF334, PRP4K,
CHD9, KCNIP4, STRBP, LMBR1, ATRX, ITCH, LCORL, SENP6, FAM184A, MKLN1, ZDHHC21, TET1, PTBP2, EPM2AIP1, SLK, BTBD7, SSBP2, TTC28, ATXN2, CEP290, MED1, STRN, ZNF614, CTDSPL2, EMSY,
U2SURP, BDP1, RBAK, MARCHF6, MARCHF1, SOS1, LUC7L3, FER, KDM5B, PGAP1, ZBTB37, TOP2B, CCNT1, VWDE, CTPS2, ZNF134, NUDT4, ZNF711, TCF12, RP11-656G20.1, WNK3, ZNF254, SPIN3, INTS6L, TBCK,
PTAR1, SMARCA5, FAM13B, THOC2, ZMYM4, CXXC4, ZNF326, GRK3, SMARCAD1, ARL5B, SMARCA1, ZNF154, ELAPOR2, ZBTB5, SMARCC1, SBF2, TRPM7, MAP3K1, TP53BP2, NSD1, TASOR2, DSP, CDK13, RP11-777F6.3, TGFB2

Transcription factor: ZKSCAN8 (zinc finger with KRAB and SCAN domains 8)
